Organism: Homo sapiens
Source: Harmonizome dataset DGIdb Drug Targets 2026
Set type: drug
Association: protein-drug associations by data aggregation and curation
Measurement: association by data aggregation

Genes (11):
DRD1, HTR1F, HTR1E, RGS4, HTR2B, HTR2C, RECQL, HTR2A, ALDH1A1, VDR, EHMT2

Set: METHYLERGONOVINE
Link: https://dgidb.org/results?searchType=drug&searchTerms=METHYLERGONOVINE
